Organism: Mus musculus
Source: Gene Ontology annotations
Aspect: biological process
Evidence codes: IEA electronic annotation; IMP mutant phenotype; ISO sequence orthology; ISS sequence or structural similarity; TAS traceable author statement

Genes annotated directly (14):
- Ccl17 (C-C motif chemokine ligand 17): acts upstream of or within, TAS PMID:9835618
- Bcl10 (B cell leukemia/lymphoma 10): acts upstream of or within, IMP PMID:11163238
- Pnliprp2 (pancreatic lipase-related protein 2): acts upstream of or within, IMP PMID:9813028
- Clec2h (C-type lectin domain family 2, member h): acts upstream of or within, TAS PMID:11398965
- Rab23 (RAB23, member RAS oncogene family): involved in, ISS; ISO
- Ncf1 (neutrophil cytosolic factor 1): acts upstream of or within, IMP PMID:7650482
- Lat (linker for activation of T cells): acts upstream of or within, TAS PMID:9729044
- Tnfrsf4 (tumor necrosis factor receptor superfamily, member 4): acts upstream of or within, IMP PMID:10586044
- Sh2d1a (SH2 domain containing 1A): involved in, IEA
- B2m (beta-2 microglobulin): acts upstream of or within, TAS PMID:2685607
- Ccr2 (C-C motif chemokine receptor 2): acts upstream of or within, IMP PMID:9366570
- Ptk2b (PTK2 protein tyrosine kinase 2 beta): involved in, ISS; ISO
- Clec2d (C-type lectin domain family 2, member d): acts upstream of or within, TAS PMID:11398965
- Cxcr2 (C-X-C motif chemokine receptor 2): involved in, IEA; ISO

GO term: cellular defense response
A defense response that is mediated by cells.
Identifier: GO:0006968
Synonyms: cellular defence response
Parent terms: is a defense response
